Gene group: Fucose dehydrogenases (FUCD)
Species: Drosophila melanogaster
Database: FlyBase gene groups
Identifier: FBgg0002112
Parent terms: subgroup of Ch-oh oxidoreductases, nad or nadp as acceptor (OXRNAD)

Members (5):
CG12171 CG31546 CG31548 CG31549 CG3699
